nutrient uptake: increased (heme)
Candida albicans SC5314, Candida Genome Database phenotype annotations

Parent terms: is a nutrient uptake: increased

Genes whose perturbation gives this phenotype (1):
- FLC1 (putative flavin adenine dinucleotide transporter): overexpression, heterozygous diploid, classical genetics PMID:16717099
